microRNA set: ubiquitin protein ligase activity (GO:0061630)
Species: Rattus norvegicus
Database: miEAA, GO Annotations indirect mature

microRNAs (7):
rno-miR-23a-3p rno-miR-27a-3p rno-miR-142-5p rno-miR-351-3p rno-miR-503-5p rno-miR-146a-5p rno-miR-21-5p
